Organism: Caenorhabditis elegans
Source: WormEnrichr library GO Biological Process AutoRIF Predicted zscore
Set type: genes predicted for the term from their co-expression with genes already linked to it

Genes (200):
unc-53, Y43F8C.3, wdr-62, lrk-1, prmn-1, F26F12.3, C29H12.6, T23F2.2, eps-8, unc-36, set-19, F11D5.1, ctbp-1, ptp-1, gid-2, exc-7, gldi-9, mig-6, mpz-1, frm-3, cdh-9, unc-33, F33G12.6, plx-2, ddr-1,
unc-103, tmc-2, acy-1, ephx-1, hif-1, unc-2, mrp-1, fmil-1, ptp-3, spv-1, hum-4, scd-1, syd-9, jac-1, agr-1, rbc-1, cfi-1, F10G8.8, T28D6.4, cpna-5, acy-3, tmem-24, ltd-1, grdn-1, gbb-1,
tub-2, B0198.3, max-1, wdfy-3, slo-1, igcm-1, ptrn-1, ZK287.1, unc-43, zag-1, plc-1, tax-6, rig-1, egl-44, lad-2, lin-59, aex-3, zoo-1, nep-21, mig-15, unc-44, syg-2, ncam-1, hda-4, gpb-1,
zfh-2, sad-1, mig-39, lrch-1, cla-1, Y64G10A.7, cdh-1, attf-4, egl-30, gogo-1, fln-2, atgp-1, toca-1, nrx-1, syd-2, vab-10, rgs-6, unc-82, F54E4.3, jph-1, K09F5.6, chts-1, tln-1, C02B10.3, myrf-2,
nlr-1, lin-14, C34F6.10, vab-3, F14B8.5, unc-79, alg-1, rrc-1, C11E4.6, kin-29, gfrl-1, mig-10, unc-73, sup-37, egl-19, inx-1, nlg-1, dyc-1, egl-8, unc-18, Y73F8A.5, blmp-1, Y39G10AR.11, shn-1, F43B10.1,
zfp-1, dnbp-1, spc-1, hlb-1, dip-2, F28E10.1, clc-8, exc-5, tpa-1, sem-4, K05F1.6, jmjd-3.1, W06H8.6, unc-70, dgk-1, W03G11.4, dlg-1, pry-1, F32B5.7, unc-10, ttx-1, dep-1, rsf-1, ajm-1, tag-278,
syd-1, unc-51, pitp-1, ldb-1, miz-1, madd-2, snf-1, pat-2, unc-6, jnk-1, magi-1, kin-2, unc-13, lin-17, H11E01.3, egl-10, unc-68, F47G4.4, klc-2, T13H5.1, ftt-2, rhgf-1, unc-83, Y54G2A.26, R03H10.2,
unc-14, bug-1, lev-10, che-3, apl-1, rig-3, dys-1, F25F8.1, deb-1, unc-16, apa-2, soc-2, sma-9, ttyh-1, frm-5.1, bam-2, unc-41, syg-1, uig-1, daf-19, ddr-2, F42C5.9, fmi-1, rpm-1, hlh-30

Set: axon extension (GO:0048675)
